# traumatic brain injury

Organism: Rattus norvegicus
Source: Alliance of Genome Resources disease annotations
Evidence codes: IDA direct assay; IEA electronic annotation; IEP expression pattern; IMP mutant phenotype

A brain disease that is characterized by brain dysfunction caused by an outside force, usually a violent blow to the head.

Associated genes (54):
- Nr3c1 (nuclear receptor subfamily 3, group C, member 1): marker, IEP PMID:30638118; IEP PMID:36637480
- C3 (complement C3): implicated, IMP PMID:31654641
- Fubp1 (far upstream element binding protein 1): marker, IEP PMID:23797733
- Hsp90aa1 (heat shock protein 90 alpha family class A member 1): marker, IEP PMID:39855313
- Il1b (interleukin 1 beta): marker, IEP PMID:31654641
- Cd163 (CD163 molecule): marker, IEP PMID:22583855
- Mettl14 (methyltransferase 14, N6-adenosine-methyltransferase non-catalytic subunit): marker, IEP PMID:31992337
- Drd3 (dopamine receptor D3): marker, IEP PMID:26448536
- Bad (BCL2-associated agonist of cell death): marker, IEP PMID:24582457
- Casp8 (caspase 8): marker, IEP PMID:15307896; IEP PMID:28140659; IEP PMID:12172380
- Cxcl12 (C-X-C motif chemokine ligand 12): marker, IEP PMID:27614125
- Ngf (nerve growth factor): implicated, IMP PMID:26285082
- Tnf (tumor necrosis factor): marker, IEP PMID:31654641
- Gnal (G protein subunit alpha L): marker, IEP PMID:29215295
- Lamp2 (lysosome associated membrane protein 2): marker, IEP PMID:28365875
- Ptgs1 (prostaglandin-endoperoxide synthase 1): marker, IEP PMID:29792868
- Capn1 (calpain 1): marker, IEP PMID:15307896; IEP PMID:9469158
- Lcn2 (lipocalin 2): marker, IEP PMID:31539545
- Wnt3a (Wnt family member 3A): marker, IEP PMID:26296359
- Drd4 (dopamine receptor D4): marker, IEP PMID:26448536
- Th (tyrosine hydroxylase): marker, IEP PMID:25525686
- Tgfb1 (transforming growth factor, beta 1): marker, IEP PMID:28433746
- Mmp2 (matrix metallopeptidase 2): marker, IEP PMID:27614125
- Pycard (PYD and CARD domain containing): implicated, IMP PMID:19401709
- Ahr (aryl hydrocarbon receptor): marker, IEP PMID:27506546
- Adam10 (ADAM metallopeptidase domain 10): marker, IEP PMID:22489706
- Cyp2d4 (cytochrome P450, family 2, subfamily d, polypeptide 4): marker, IEP PMID:26068867
- Mapt (microtubule-associated protein tau): marker, IEP PMID:26484783; IEP PMID:24595328 | implicated, IDA PMID:25771151; IDA PMID:26729399; IDA PMID:28412141; 1 more
- Tph2 (tryptophan hydroxylase 2): marker, IEP PMID:25525686
- Ppp3r1 (protein phosphatase 3, regulatory subunit B, alpha): marker, IEP PMID:20713027
- Ppp3r2 (protein phosphatase 3, regulatory subunit B, beta): marker, IEP PMID:20713027
- App (amyloid beta precursor protein): marker, IEP PMID:24595328 | implicated via orthology, IEA based on APP (Hsa)
- Cit (citron rho-interacting serine/threonine kinase): marker, IEP PMID:12503083
- Pdyn (prodynorphin): marker, IEP PMID:12626770
- Casp9 (caspase 9): marker, IEP PMID:15307896; IEP PMID:12172380
- Tp53 (tumor protein p53): implicated, IMP PMID:27553877
- Pde10a (phosphodiesterase 10A): marker, IEP PMID:29215295
- Gria1 (glutamate ionotropic receptor AMPA type subunit 1): marker, IEP PMID:30638118
- Fto (FTO, alpha-ketoglutarate dependent dioxygenase): marker, IEP PMID:31992337
- Capn2 (calpain 2): marker, IEP PMID:9469158; IEP PMID:15307896
- Nox1 (NADPH oxidase 1): marker, IEP PMID:27614125
- Drd2 (dopamine receptor D2): marker, IEP PMID:24047867; IEP PMID:26448536
- Bdnf (brain-derived neurotrophic factor): marker, IEP PMID:10925157
- Ptger2 (prostaglandin E receptor 2): implicated, IMP PMID:29792868
- Bid (BH3 interacting domain death agonist): marker, IEP PMID:15307896; IEP PMID:12172380
- Drd1 (dopamine receptor D1): marker, IEP PMID:24047867
- Il6 (interleukin 6): implicated, IDA PMID:27113205
- Ntrk2 (neurotrophic receptor tyrosine kinase 2): marker, IEP PMID:10925157
- Ctnnb1 (catenin beta 1): marker, IEP PMID:26296359
- Casp3 (caspase 3): marker, IEP PMID:15307896; IEP PMID:27614125; IEP PMID:28140659
- Nfe2l2 (NFE2 like bZIP transcription factor 2): marker, IEP PMID:30855558
- Ptgs2 (prostaglandin-endoperoxide synthase 2): marker, IEP PMID:29792868
- Sox2 (SRY-box transcription factor 2): marker, IEP PMID:26296359
- Ccng1 (cyclin G1): marker, IEP PMID:18612315; IEP PMID:24398934

Identifier: DOID:0081292
Synonyms: Brain Trauma; brain traumas; TBI (Traumatic Brain Injury); Traumatic Brain Injuries; Traumatic Encephalopathies; traumatic encephalopathy
Parent terms: is a Brain Injuries
